# TG(14:0/18:3(6Z,9Z,12Z)/20:5(5Z,8Z,11Z,14Z,17Z))

Organism: Homo sapiens
Source: Harmonizome dataset HMDB Metabolites of Enzymes
Set type: metabolite
Association: protein-metabolite associations by manual literature curation
Measurement: association by literature curation

Genes (34):
CPT1A MOGAT2 CES1 LIPA MGLL PNLIP LIPG CPT1B PNPLA4 MTTP APOE PNLIPRP2 SLC27A1 APOC3 CPT2 LPL P4HB APOA5 LIPC MOGAT3 DGAT1 APOB CEL PLB1 LIPE
APOA4 CETP PNLIPRP1 DGAT2 MOGAT1 PNPLA3 LIPF CD36 APOA1

Link: http://www.hmdb.ca/metabolites/HMDB42567
